GO term: phosphate ion transmembrane transport
Species: Bos taurus
Database: Gene Ontology annotations
Description: The process in which a phosphate is transported across a membrane.
Identifier: GO:0035435
Synonyms: phosphate ion membrane transport
Parent terms: is a phosphate ion transport; is a transmembrane transport
Child terms with annotated genes: mitochondrial phosphate ion transmembrane transport (2)
Aspect: biological process
Evidence codes: IBA biological aspect of ancestor; IEA electronic annotation; ISS sequence or structural similarity

Genes annotated directly (1):
- SLC37A2 (solute carrier family 37 member 2): involved in, ISS; IBA; IEA

Genes annotated directly: involved in, IEA (4):
- XPR1 (xenotropic and polytropic retrovirus receptor 1)
- SLC37A1 (solute carrier family 37 member 1)
- SLC17A7 (solute carrier family 17 member 7)
- ANKH (ANKH inorganic pyrophosphate transport regulator)

Genes annotated directly: involved in, IBA (4):
- SLC20A1 (solute carrier family 20 member 1)
- SLC20A2 (solute carrier family 20 member 2)
- SLC25A3 (solute carrier family 25 member 3)
- SLC37A4 (solute carrier family 37 member 4)

Further genes annotated to more specific terms (1):
LOC616319
